Organism: Saccharomyces cerevisiae S288C
Source: Saccharomyces Genome Database phenotype annotations

Genes whose perturbation gives this phenotype (1):
- CAN1 (arginine permease CAN1): unspecified, classical genetics PMID:5964977

Phenotype: nutrient uptake: decreased rate (L-arginine)
Parent terms: is a nutrient uptake: decreased rate
